ZNF782 (zinc finger protein 782)
Homo sapiens, ChEA3 tissue library, pancreas

Content: genes co-expressed with the factor in samples of this tissue

Co-expressed genes (300):
UBN2, UHRF2P1, RP11-573M3.3, RALGAPA1P1, ZNF141, SLC9C1, USF3, HADHAP1, BRD7P4, KMT2C, BACH2, RP11-10G15.4, MTRNR2L8, HSPD1P11, INO80D, ZNF708, QRSL1P3, ANKRD17, MAPK6P3, REV3L, CHD9, BMS1P17, SETD2, SEPTIN7P1, PHC3,
CYCSP38, PRR14L, BMS1P1, RP4-814D15.1, TPM3P1, TET2, ZNF586, MTND1P32, SMG1P3, ZNF721, AAK1, MASP2, RP11-226E21.4, AURKAP1, ATXN7, RP11-1023L17.1, USH2A, RP11-420A21.1, RP11-112L18.1, RP11-56B16.1, RC3H1, HNRNPA1P42, ASH1L, PCLO, HMGB3P7,
RP11-82O19.2, GJA1P1, ZNF91, HNRNPA1P29, MTCYBP14, RP11-539G18.1, MTRNR2L12, RPL12P20, RP11-274B21.1, SKINT1L, MBD5, MTCO1P11, RP11-677N16.1, DENND4A, OTULIN, INVS, ATAD2B, BCLAF3, NYAP2, MTRNR2L10, MTND4P16, ARID2, SUMO2P14, DICER1, ALMS1,
TUT4, OCLM, RP11-30L15.4, MLLT10, AC136289.1, ABI2, NPAT, RLIMP1, RALGAPA1, HELZ, GPATCH2L, EMSY, CEP95, AGO2, RICTOR, SMG1P1, SERPINE3, NPIPB6, SPATA31G1, HNRNPA1P24, TAS2R15P, DDX18P1, RCOR3, LCOR, DDX3P1,
MTND4P14, SLC35F4, MTND5P14, LRRC37A3, CNOT4, MTND5P2, CTD-2325K12.1, SF3A3P1, NFAT5, CTD-2560C21.1, NPM1P30, MTND1P11, CYCSP23, TAS2R30, RP11-927P21.12, RPL7P39, RP5-926E3.1, EP300, USP45, CABS1, MTND5P26, AMMECR1LP1, RP11-759A9.2, ZNF571, TPT1P10,
CPLANE1, PLGLB1, HYDIN2, AP000769.1, TRIM33, JMJD1C, DST, KCNJ6, RP11-159D12.5, ELF2, HNRNPA1P50, HIVEP1, ZNF430, SMG1, NUTM2HP, MTATP6P11, TRDMT1, KCNAB1, CACNB2, RP11-347C12.1, RP11-382B18.5, NDUFA5P2, RP11-713H12.2, PBOV1, MTRNR2L1,
EGFEM1P, HNRNPRP1, EBLN2, RP11-244H3.4, AC069063.2, SMG1P4, TAS2R63P, RP11-182I10.1, RPL7P25, RP11-384L8.2, ANKHD1, HNRNPA1P45, BRWD3, USP37, HDAC1P2, METTL15P1, CCT6A3P, EIF4G3, BRD10, SOX5, RAB11FIP1P1, LINC01347, MTCYBP32, RP11-20I6.1, MTND2P2,
AC008074.1, HTN3, MTCO3P2, LRCH3, PHF21A, VPS13B, ATXN2, POU2F1, ZNF767P, PIK3C2A, RFKP1, RP11-311B14.1, FTH1P14, RP11-848G14.2, DMTF1, ZBTB37, PHF3, CTA-298G8.2, MFSD1P1, OLA1P1, ATP1B1P1, RP11-289A15.1, RP11-393I2.2, AC016549.1, LSM3P4,
ZNF655, ZNF442, GPR75, LRRTM2, PCDHGC4, VPS13A, RP3-509L4.3, C10orf53, NCBP3, COX6CP13, SPRED3, FKBP1AP2, XRN1, HSPE1P28, ST13P10, RP11-551G24.2, OMG, RPS3P2, AC073333.1, PRDM5, RNF32, ADGRE4P, KMT2A, PHIP, RP11-557J10.3,
DDX18P5, GATAD2B, HSPBAP1, TNRC6A, METTL15, RP11-927P21.6, RP11-359I18.1, POTEJ, ZNF407, YES1P1, HNRNPA1P15, UBE2V1P1, R3HDM1, LRRC37B, ZNF480, ZC3H6, SUPT20H, MARF1, RP11-271K11.5, RPL21P43, HNRNPA1P68, LHFPL5, RP11-571F15.2, ATP5MFP6, RAPGEF6,
SLC22A5, PSMD8P1, ZDHHC14, TTC21B, NANOGP5, ZNF462, DDI2, NIPBL, C6orf163, RELCH, RBM26, RP11-382A20.1, ZNF33A, RPS29P24, RP1-305G21.1, KIAA0586, AHI1, LARP1P1, MTND2P32, PDE4D, YBX1P8, IKZF4, TAC4, ZC3H8, MAMLD1,
ZNF595, RP11-362B23.1, ZNF101P2, RP11-1305N21.3, RP11-492I2.1, ICE1, MDM4, SNRPEP9, ZNF799, AP000687.1, SLC24A1, QSER1, RP11-313C15.2, SAMD15, HSPA8P19, TIGIT, ST18, AL023875.1, LRP2BP, PRDM2, CPNE8, ORC4, CALM2P2, BP-2171C21.2, AC007790.4
